Organism: Mus musculus
Source: miEAA, NPInter mature

microRNAs (4):
mmu-miR-331-3p, mmu-miR-378a-3p, mmu-miR-665-3p, mmu-miR-876-5p

microRNA set: Slc38a11
